Corneal Opacity (MP:0001314)
Mus musculus, Enrichr library KOMP2 Mouse Phenotypes 2022

Set type: genes associated with a phenotype
Resource: https://www.mousephenotype.org/

Genes (80):
Pcdh18 Dsc2 Lama4 Stat4 Vwa5a Trim2 Aspa Zdhhc23 Hbs1l Krt80 U2af1 Sdc1 Ccdc178 Pld4 Trim39 Rbm25 Hip1 Dennd5b Foxe3 Pitx2 Top2a Atp8b1 Tmco1 Fgf20 Barx2
Tenm4 Sprr1a Zzz3 Tcf7l1 Pax6 Thpo Rab19 Trpm7 Fsd2 Pfn1 Acsl5 Elmo3 Agap1 Ptma Rnf168 Diaph3 Bri3 Spp1 Ctbp2 Celsr1 Fkbp5 Elk4 Fbn2 Itpr3 Trim33
Ehmt1 Spry4 Gabra2 Slc26a9 Kat14 Shroom4 Clec5a Crtc3 Klhdc2 Gmppa Tnfrsf11b Pcsk6 Cidea Parl Chsy1 Zbtb16 Galnt9 Mindy1 Ik Ric8b Camsap3 Psmg1 Slbp Fancf E2f3
Sox21 Spns2 Eef1d Rab39b Myo10
